Structure: photoreceptor R2 precursor cell
Species: Drosophila melanogaster
Database: Alliance of Genome Resources curated wild-type expression
Description: Immature neuron of the eye disc that will develop into a photoreceptor cell R2 of the adult eye. It forms during the first mitotic wave and is part of the ommatidial precursor cluster from the early stage.
Identifier: FBbt:00048004
Parent terms: is a eye photoreceptor precursor cell

Genes expressed here (3):
- E(spl)mdelta-HLH (Enhancer of split mdelta, helix-loop-helix): (third instar larval stage, in situ reporter) PMID:26987017
- pnt (pointed): (third instar larval stage, in situ reporter) PMID:33253156
- ro (rough): (pupal stage P6, in situ reporter) PMID:26987017
